Organism: Homo sapiens
Source: Probes & Drugs

Targets (6):
- PDE3B (phosphodiesterase 3B): biochemical pActivity 5.27
- PDE10A (phosphodiesterase 10A): biochemical pActivity 5.57
- PDE5A (phosphodiesterase 5A): biochemical pActivity 5.09
- MET (MET proto-oncogene, receptor tyrosine kinase): inhibitor; biochemical pActivity 8.32; cellular pActivity 8.14; drug target
- PDE3A (phosphodiesterase 3A): biochemical pActivity 5.52
- CYP2C9 (cytochrome P450 family 2 subfamily C member 9): biochemical pActivity 5.3

Compound: PF-04217903
